microRNA set: regulation of metanephric nephron tubule epithelial cell differentiation (GO:0072307)
Species: Homo sapiens
Database: miEAA, GO Annotations indirect mature

microRNAs (82):
hsa-miR-6778-3p, hsa-miR-4711-3p, hsa-miR-6081, hsa-miR-26a-5p, hsa-miR-6749-3p, hsa-miR-1321, hsa-miR-4763-3p, hsa-miR-4756-5p, hsa-miR-4645-5p, hsa-miR-1288-5p, hsa-miR-100-3p, hsa-miR-4649-5p, hsa-miR-3655, hsa-miR-146b-5p, hsa-miR-6733-3p, hsa-miR-199a-5p, hsa-miR-4757-5p, hsa-miR-5193, hsa-miR-744-5p, hsa-miR-3922-5p, hsa-miR-125b-5p, hsa-miR-570-3p, hsa-miR-6744-3p, hsa-miR-3184-5p, hsa-miR-6743-5p,
hsa-miR-660-3p, hsa-miR-5090, hsa-miR-3180-5p, hsa-miR-1252-5p, hsa-miR-486-3p, hsa-miR-2277-5p, hsa-miR-4270, hsa-miR-3200-5p, hsa-miR-890, hsa-miR-7106-5p, hsa-miR-4739, hsa-miR-6833-3p, hsa-miR-223-3p, hsa-miR-624-5p, hsa-miR-423-5p, hsa-miR-5100, hsa-miR-3148, hsa-miR-7114-3p, hsa-miR-4301, hsa-miR-4688, hsa-miR-199b-5p, hsa-miR-3928-3p, hsa-miR-4488, hsa-miR-4768-5p, hsa-miR-4454,
hsa-miR-346, hsa-miR-1972, hsa-miR-532-3p, hsa-miR-6729-5p, hsa-miR-432-5p, hsa-miR-6845-3p, hsa-miR-4286, hsa-miR-1180-5p, hsa-miR-6775-5p, hsa-miR-335-5p, hsa-miR-4697-5p, hsa-miR-6754-5p, hsa-miR-1207-5p, hsa-miR-6721-5p, hsa-miR-4330, hsa-miR-26b-5p, hsa-miR-3156-3p, hsa-miR-330-5p, hsa-miR-6805-5p, hsa-miR-4279, hsa-miR-1237-5p, hsa-miR-6873-3p, hsa-miR-4673, hsa-miR-181c-3p, hsa-miR-4708-3p,
hsa-miR-125a-5p, hsa-miR-4441, hsa-miR-8068, hsa-miR-4650-5p, hsa-miR-510-5p, hsa-miR-345-5p, hsa-miR-766-5p
